Gene list: BNI1
Organism: Saccharomyces cerevisiae
Source: YeastEnrichr library PPI Hubs BioGRID 2018
Set type: interaction partners of the named gene

Genes (168):
PRE5, IVY1, FUS1, PFY1, PGM2, MDY2, IDH2, AIP5, PRP45, MSB4, MLP1, TPM1, SPA2, ISW1, CDC3, ADE17, KES1, RNR4, HSP12, MEU1, LSB3, BZZ1, TEF1, DMA1, DMA2,
PEX19, GLR1, COX13, NUM1, CCP1, SLA1, SGM1, FAL1, VPS13, DCS2, URN1, MRP8, CPS1, RNR2, SSA1, HSP104, SOD1, CUE5, SPT15, TSC11, CDC123, TWF1, SOD2, CDC28, YKT6,
SDS22, SDS24, BNR1, TFS1, ARP3, SAR1, SSA2, WWM1, HEM15, ATP2, ATP16, PIN4, AIM4, MSB1, CAP1, RNR3, SYP1, IDH1, DYN1, CAP2, MCA1, GVP36, HSP42, HUG1, SBP1,
SIS1, YDL124W, COF1, RHO1, FAA1, SPC105, NTF2, TCB3, ARC19, ZDS2, CCT2, TUB3, PRK1, PST2, YDR061W, AIP1, CDC10, BUD6, HOF1, ARC40, IPP1, MYO3, MAM33, DUG1, HDA2,
NAB2, YMR196W, CMD1, PDI1, CMR1, YNL208W, HSC82, YNL134C, ARC15, EDE1, SGT2, DHH1, BNI1, CDC48, CCR4, SEC9, ARP2, NAP1, FUS3, ACA1, RPT5, BBC1, RHO3, KIN2, YGR130C,
MYO5, PSA1, GLK1, CDC14, MRPS35, RVS167, ACT1, GIC2, AIM7, CDC42, SNX41, CTF19, YHB1, HHT1, UBX5, HIS4, RSP5, STE20, TEF2, MSB3, PUF3, SAC6, ADE5, PBI2, CRN1,
BRO1, HMT1, RTC3, ARC18, HHT2, CUE1, RGD1, CAJ1, CYS3, TPS1, ZEO1, NFS1, HSP26, AHP1, UGP1, GCS1, VMA2, RNR1
